Set: cell fate determination involved in pattern specification (GO:0060582)
Species: Drosophila melanogaster
Database: FlyEnrichr library GO Biological Process 2018
Set type: genes annotated to a Gene Ontology biological process

Genes (23):
- Cul5 (Cullin 5)
- ato (atonal)
- E(spl)m8-HLH (Enhancer of split m8, helix-loop-helix)
- Rab11 (Rab11)
- Tom (Twin of m4)
- chm (chameau)
- uif (uninflatable)
- BobA (Brother of Bearded A)
- CtBP (C-terminal Binding Protein)
- H (Hairless)
- Su(H) (Suppressor of Hairless)
- numb (numb)
- nuf (nuclear fallout)
- fz (frizzled)
- CG13465 (uncharacterized protein)
- neur (neuralized)
- N (Notch)
- Brd (Bearded)
- lz (lozenge)
- amos (absent MD neurons and olfactory sensilla)
- phyl (phyllopod)
- sens (senseless)
- klu (klumpfuss)
